Organism: Arabidopsis thaliana
Source: Gene Ontology annotations
Aspect: biological process
Evidence codes: IBA biological aspect of ancestor; IEA electronic annotation; IMP mutant phenotype

Genes annotated directly (3):
- HEB2 (condensin-2 complex subunit H2-like protein): involved in, IEA
- AT4G15890 (binding protein): involved in, IMP PMID:23929493
- AT3G57060 (binding protein): involved in, IEA

Genes annotated directly: involved in, IBA (4):
AT1G06760, HMGA, HON4, AT2G30620

Further genes annotated to more specific terms (9):
SMC2, MMD1, PKDM7D, EMB2795, ATSMC2, SYN1, SMC3, EMB2656, AT1G03290

GO term: chromosome condensation
The progressive compaction of dispersed interphase chromatin into threadlike chromosomes prior to mitotic or meiotic nuclear division, or during apoptosis, in eukaryotic cells.
Identifier: GO:0030261
Synonyms: eukaryotic chromosome condensation; nuclear chromosome condensation
Parent terms: is a chromosome organization
Child terms with annotated genes: mitotic chromosome condensation (8); meiotic chromosome condensation (6)
